GO term: fungal-type vacuole lumen
Species: Candidozyma auris
Database: Gene Ontology annotations
Description: The volume enclosed within the vacuolar membrane of a vacuole, the shape of which correlates with cell cycle phase. An example of this structure is found in Saccharomyces cerevisiae.
Identifier: GO:0000328
Synonyms: lumen of vacuole with cell cycle-correlated morphology
Parent terms: is a vacuolar lumen; part of fungal-type vacuole
Aspect: cellular component
Evidence codes: IEA electronic annotation

Genes annotated directly (3):
- B9J08_001383: located in, IEA
- B9J08_000023: located in, IEA
- B9J08_000602: located in, IEA
